Organism: Rattus norvegicus
Source: Rat Genome Database disease ontology annotations
Evidence codes: ISO sequence orthology

Genes annotated directly (3):
- Ptch1 (patched 1): ISO from OMIM; ISO from ClinVar PMID:11457640; ISO PMID:8681379
- Ptch2 (patched 2): ISO from ClinVar PMID:18285427
- Sufu (SUFU negative regulator of hedgehog signaling): ISO from ClinVar PMID:25741868

Disease: nevoid basal cell carcinoma syndrome 1
A nevoid basal cell carcinoma syndrome that has material basis in heterozygous mutation in the PTCH1 gene on chromosome 9q22.
Identifier: DOID:0070365
Synonyms: basal cell nevus syndrome 1; BCNS1
Parent terms: is a autosomal dominant disease; is a nevoid basal cell carcinoma syndrome
